Organism: Homo sapiens
Source: Gene Ontology annotations
Aspect: biological process
Evidence codes: IBA biological aspect of ancestor; IDA direct assay; IEA electronic annotation; IMP mutant phenotype

Genes annotated directly (2):
- MARS1: involved in, IDA PMID:11714285; IMP PMID:33909043; IEA; IBA
- MARS2: involved in, IDA PMID:15274629; IEA; IBA

GO term: methionyl-tRNA aminoacylation
The process of coupling methionine to methionyl-tRNA, catalyzed by methionyl-tRNA synthetase. The methionyl-tRNA synthetase is a class-I synthetase. The activated amino acid is transferred to the 2'-OH group of a methionine-accetping tRNA. The 2'-O-aminoacyl-tRNA will ultimately migrate to the 3' position via transesterification.
Identifier: GO:0006431
Parent terms: is a tRNA aminoacylation for protein translation
